regulation of fatty acid beta-oxidation
Danio rerio, Gene Ontology annotations

Any process that modulates the frequency, rate or extent of fatty acid bbeta-oxidation.

Identifier: GO:0031998
Parent terms: is a regulation of fatty acid oxidation; is a regulation of lipid catabolic process
Regulates: regulates fatty acid beta-oxidation
Child terms with annotated genes: negative regulation of fatty acid beta-oxidation (1)
Aspect: biological process
Evidence codes: IEA electronic annotation; IMP mutant phenotype

Genes annotated directly (3):
- cpt1aa (carnitine palmitoyltransferase 1Aa (liver)): acts upstream of or within, IMP PMID:29730294
- cpt1ab (carnitine palmitoyltransferase 1Ab (liver)): acts upstream of or within, IMP PMID:29730294
- tysnd1 (trypsin like peroxisomal matrix peptidase 1): involved in, IEA

Further genes annotated to more specific terms (1):
etfbkmt
